MORN1 (Homo sapiens): relations recorded in curated interaction databases

MORN1 interacts with EP300 (BioGRID) [PMID 33742100]; H2BC12L (IntAct/BioGRID) [PMID 30021884]; HNRNPL (BioGRID) [PMID 28611215]; TFAP2A (IntAct) [PMID 24835590]; TOP3B (BioGRID) [PMID 35748872].